Organism: Homo sapiens
Source: Harmonizome dataset DepMap CRISPR Gene Dependency
Set type: cell line
Association: gene-cell line associations by sensitivity of cell line to gene knockdown
Measurement: relative cell proliferation

Genes (310):
NFATC2 SLC39A1 TRIOBP LIF ZNF699 C22orf23 SOX5 SPANXB1 SH3BP1 TMF1 MICALL1 GXYLT2 GGA1 TBC1D10A CT55 ZC3H7A CSRNP2 LIPH DNAJC21 RBMS1 GALR3 NEDD9 SBNO2 ASB3 PICK1
AHR LMOD3 PIK3CB ANKRD54 CPNE1 LOC105375355 CCDC74A PMEPA1 TMED3 ERBIN SPTY2D1 PRR23C TUBA3E SGSM1 PHF1 SNX19 MRTFB HIF1AN BRINP2 KRT6C WDR44 TAF3 ZDBF2 TNS3 ZNF24
SNX17 RIMBP3 SLC4A9 GPR157 ZNF592 BAMBI BRAF TM9SF4 SYNPR FKBP10 CHD1 PLA2G12B WASHC2A ITGA9 PSD3 CCNE1 ZNF462 SERPINA4 B4GALNT2 FAM78B EOGT SRRM5 PRKD1 KHSRP TFAP2C
PRKD2 GPR45 CPZ CHRNB1 SPACDR SACS GUSB AIP BMP4 FUT5 SOX10 GGT7 PDZD7 GPR149 LITAF YWHAG TAF4 C19orf67 RGL4 CACNA1I SMCHD1 VGLL3 SETD1B DNAJA2 PABPC1L
ELOA MAPK1 OR1N1 LRRC75B ACD ZMIZ1 DEK ZFR2 PRSS12 CETP ALDOB RAD54B UFSP2 TOM1L1 RAB2B TUT7 MYO10 KASH5 PLA2G3 YPEL3 SORCS3 CNBP TYW1 EGLN1 ARMC8
EIF4E3 XPO4 SREK1 TRPC4AP TMPRSS13 RAP1A GABRR2 ASL CLCC1 ZNF654 CNTN3 SMUG1 CMAS ARID4B PSPN SKI NTAN1 TRIM45 RAPSN MARCHF6 SH2D5 DIDO1 LEO1 NONO ADIG
STAU1 ADNP CEP20 NIPSNAP1 COG6 PDK1 PAXIP1 ZEB2 SLC35A2 SAMD4A SLC2A14 PPP2R2A COMMD6 AFM RNF6 IPO4 DCUN1D5 DRG1 VWC2 PDCD1 IGFBP6 GAS2 ABHD5 UBE2Q1 SIDT2
MED15 FAM209A TMX1 TMEM177 PLTP TK1 IL36B SPRYD3 MFHAS1 PEA15 PRLHR BCL2A1 TMEM270 MAP1LC3A SPEN NECAP2 MAPKAP1 OR2Z1 BAZ1A TAAR1 TFG CRELD2 HTR1F RRAD TTC17
ZBTB39 TSPYL5 TRIM50 ZNF283 FOLH1 LIMK2 LPCAT4 DNTTIP1 VPS36 SMAGP RAPGEF1 NR2E1 CEACAM3 GNB2 ZFX HADH SLC25A39 BLTP2 OR10G9 SMARCD1 FST ZMYND8 RBM26 CFAP70 GDPD1
ETV1 SLC35A1 KEAP1 CEP55 NMUR1 PGM3 UBE4A RASL10A LIMD2 TMEM259 MAP3K7CL UGP2 CTAGE1 PBX2 GALP YPEL1 ERV3-1 NSUN5 UIMC1 IFIT2 GOT2 OR13C9 ERMN OR7E24 ADIRF
HPD CDC42EP3 ABLIM2 GNE FLT1 CTDSP2 PTPN1 LRIF1 SPAG7 PSG3 CACNB2 MYO1G CPA2 MAML2 TAT PRRC2B XKR7 MAN1A2 TMPRSS5 MEPE ETV6 ASF1A SLC6A15 UGCG TIPRL
CLCN6 POLQ MCOLN1 MGAT1 GSAP ZNF765 PARP4 HLA-F PTPN20 SOX9 MSRB3 SIX3 SULT1C2 KRTAP21-3 KAT7 JAZF1 OSBPL7 CC2D1B ZFAND6 PILRB NAA35 CCDC6 MTMR6 PPP6C TMEM41B
FBXL15 SLC1A4 LRCH2 PSMA8 VPS45 CLDN3 SYAP1 CCDC158 GOLGA6D RICTOR

Set: UACC62
Melanoma cell line (Cancer Dependency Map)
Link: https://depmap.org/portal/cell_line/ACH-000425
